Organism: Mus musculus
Source: PathWhiz, Enrichment Map gene sets
Note: members projected from human orthologs

Genes (7):
Aqp7 Aqp9 As3mt Gsto1 Pnp Slc2a1 Slc2a4

Pathway: Arsenate Detoxification
Identifier: PW122396
